GO term: nuclear speck organization
Species: Sus scrofa
Database: Gene Ontology annotations
Description: A process that is carried out at the cellular level which results in the assembly, arrangement of constituent parts, or disassembly of nuclear specks, a class of nuclear body in which splicing factors are localized.
Identifier: GO:0035063
Synonyms: nuclear speck organisation; nuclear speckle organization
Parent terms: is a nuclear body organization
Aspect: biological process
Evidence codes: IEA electronic annotation

Genes annotated directly (1):
- DYRK3 (dual specificity tyrosine phosphorylation regulated kinase 3): involved in, IEA
